# non-recombinational repair

Organism: Homo sapiens
Source: miEAA, miRPathDB GO Biological process mature

microRNAs (5):
hsa-miR-100-5p, hsa-miR-193b-3p, hsa-miR-34a-5p, hsa-miR-361-5p, hsa-miR-4467
